# Generalized Epilepsy with Febrile Seizures Plus, Type 12

Organism: Homo sapiens
Source: Rat Genome Database disease ontology annotations
Evidence codes: IAGP association of genotype and phenotype

A disease characterized by variable types of seizures, most often febrile seizures, sometimes combined with additional nonfebrile seizures, including focal or generalized seizures. Caused by heterozygous mutation in the SLC32A1 gene on chromosome 20q11.

Genes annotated directly (1):
- SLC32A1 (solute carrier family 32 member 1): IAGP from ClinVar; IAGP from OMIM; IAGP from ClinVar PMID:25741868

Identifier: DOID:9007852
Synonyms: GEFS+12; GEFS+, type 12; GEFSP12
Parent terms: is a generalized epilepsy with febrile seizures plus
